hippocampus alveus
Mus musculus, Alliance of Genome Resources curated wild-type expression

Identifier: EMAPA:38245
Parent terms: part of hippocampus
Aspect: anatomical structure

Genes expressed here (4):
- Cryab (crystallin, alpha B): (TS28, RNA in situ) PMID:24154525
- Mog (myelin oligodendrocyte glycoprotein): (TS28, RNA in situ) PMID:24154525
- Mbp (myelin basic protein): (TS28, RNA in situ) PMID:24154525
- Gsn (gelsolin): (TS28, RNA in situ) PMID:24154525
